Slurred speech
Homo sapiens, Human Phenotype Ontology gene annotations

Abnormal coordination of muscles involved in speech.

Identifier: HP:0001350
Parent terms: is a Abnormality of coordination
Child terms with annotated genes: Slowed slurred speech (6)

Genes with this phenotype in their diseases (59):
- ABCD1 (ATP binding cassette subfamily D member 1): adrenoleukodystrophy (OMIM:300100)
- ANO10 (anoctamin 10): Adult-onset autosomal recessive cerebellar ataxia (ORPHA:284289, frequent)
- ATM (ATM serine/threonine kinase): ataxia telangiectasia (OMIM:208900, 1/2)
- ATP6AP2 (ATPase H+ transporting accessory protein 2): X-linked intellectual disability, Hedera type (ORPHA:93952, occasional); intellectual developmental disorder, X-linked, syndromic, Hedera type (OMIM:300423, 1/2)
- ATP6V0A2 (ATPase H+ transporting V0 subunit a2): Wrinkly skin syndrome (ORPHA:2834, frequent)
- ATXN1 (ataxin 1): Spinocerebellar ataxia type 1 (ORPHA:98755, frequent)
- CA8 (carbonic anhydrase 8 (inactive)): cerebellar ataxia, intellectual disability, and dysequilibrium syndrome 3 (OMIM:613227)
- CACNA1A (calcium voltage-gated channel subunit alpha1 A): spinocerebellar ataxia type 6 (OMIM:183086, 4/5)
- CHD8 (chromodomain helicase DNA binding protein 8): 14q11.2 microduplication syndrome (ORPHA:261229, occasional)
- CMPK2 (cytidine/uridine monophosphate kinase 2): Bilateral striopallidodentate calcinosis (ORPHA:1980, occasional)
- CTSH (cathepsin H): Narcolepsy type 1 (ORPHA:2073, occasional)
- CWF19L1 (CWF19 like cell cycle control factor 1): Autosomal recessive cerebellar ataxia due to CWF19L1 deficiency (ORPHA:453521, frequent)
- DARS2 (aspartyl-tRNA synthetase 2, mitochondrial): Leukoencephalopathy with brain stem and spinal cord involvement-high lactate syndrome (ORPHA:137898, very rare)
- DPP9 (dipeptidyl peptidase 9): hatipoglu immunodeficiency syndrome (OMIM:620331, 2/4)
- EZH2 (enhancer of zeste 2 polycomb repressive complex 2 subunit): Weaver syndrome (OMIM:277590)
- FASTKD2 (FASTK mitochondrial RNA regulator 2): combined oxidative phosphorylation deficiency 44 (OMIM:618855, 1/3)
- GALC (galactosylceramidase): Late-infantile/juvenile Krabbe disease (ORPHA:206443, occasional)
- GLB1 (galactosidase beta 1): GM1 gangliosidosis type 3 (OMIM:230650)
- GRIN2A (glutamate ionotropic receptor NMDA type subunit 2A): Landau-Kleffner syndrome (ORPHA:98818, occasional)
- HCRT (hypocretin neuropeptide precursor): Narcolepsy type 1 (ORPHA:2073, occasional)
- HLA-DQB1 (major histocompatibility complex, class II, DQ beta 1): Narcolepsy type 1 (ORPHA:2073, occasional)
- HLA-DRB1 (major histocompatibility complex, class II, DR beta 1): Narcolepsy type 1 (ORPHA:2073, occasional)
- ITPR1 (inositol 1,4,5-trisphosphate receptor type 1): spinocerebellar ataxia type 29 (OMIM:117360, 10/10); aniridia-cerebellar ataxia-intellectual disability syndrome (OMIM:206700, 4/4)
- JAM2 (junctional adhesion molecule 2): Bilateral striopallidodentate calcinosis (ORPHA:1980, occasional)
- KCNA1 (potassium voltage-gated channel subfamily A member 1): episodic ataxia type 1 (OMIM:160120); Hereditary continuous muscle fiber activity (ORPHA:972, frequent)
- KCND3 (potassium voltage-gated channel subfamily D member 3): Spinocerebellar ataxia type 19/22 (ORPHA:98772, occasional)
- KCNQ2 (potassium voltage-gated channel subfamily Q member 2): Self-limited neonatal/infantile epilepsy (ORPHA:140927, occasional)
- LINGO1 (leucine rich repeat and Ig domain containing 1): intellectual developmental disorder, autosomal recessive 64 (OMIM:618103, 2/5)
- MAB21L1 (mab-21 like 1): Cerebello-oculo-facio-genital syndrome (ORPHA:495875, occasional)
- MOG (myelin oligodendrocyte glycoprotein): Narcolepsy type 1 (ORPHA:2073, occasional)
- MT-TK (mitochondrially encoded tRNA lysine): Mitochondrial DNA-related cardiomyopathy and hearing loss (ORPHA:1349, very frequent)
- MYORG (myogenesis regulating glycosidase): basal ganglia calcification, idiopathic, 7, autosomal recessive (OMIM:618317, 7/13); Bilateral striopallidodentate calcinosis (ORPHA:1980, occasional)
- NAA60 (N-alpha-acetyltransferase 60, NatF catalytic subunit): Bilateral striopallidodentate calcinosis (ORPHA:1980, occasional)
- NEU1 (neuraminidase 1): sialidosis type 2 (OMIM:256550); Sialidosis type 1 (ORPHA:812, very frequent)
- P2RY11 (purinergic receptor P2Y11): Narcolepsy type 1 (ORPHA:2073, occasional)
- PAN2 (poly(A) specific ribonuclease subunit PAN2): developmental delay with variable cardiac and renal congenital anomalies and dysmorphic facies (OMIM:621384, 1/1)
- PDE8B (phosphodiesterase 8B): autosomal dominant striatal neurodegeneration type 1 (OMIM:609161, 1/1)
- PDGFB (platelet derived growth factor subunit B): Bilateral striopallidodentate calcinosis (ORPHA:1980, occasional)
- PDGFRB (platelet derived growth factor receptor beta): Bilateral striopallidodentate calcinosis (ORPHA:1980, occasional)
- POLG (DNA polymerase gamma, catalytic subunit): progressive external ophthalmoplegia with mitochondrial DNA deletions, autosomal dominant 1 (OMIM:157640, 1/2)
- PRNP (prion protein (Kanno blood group)): Inherited Creutzfeldt-Jakob disease (ORPHA:282166, frequent); Huntington disease-like 1 (ORPHA:157941, occasional)
- RAB3A (RAB3A, member RAS oncogene family): Spinocerebellar ataxia 52 (OMIM:621535, 8/8)
- RRP12 (ribosomal RNA processing 12 homolog): Bilateral striopallidodentate calcinosis (ORPHA:1980, occasional)
- SCN2A (sodium voltage-gated channel alpha subunit 2): Self-limited neonatal/infantile epilepsy (ORPHA:140927, occasional)
- SETD2 (SET domain containing 2, histone lysine methyltransferase): Luscan-Lumish syndrome (OMIM:616831)
- SLC1A3 (solute carrier family 1 member 3): Episodic ataxia type 6 (ORPHA:209967, occasional); episodic ataxia type 6 (OMIM:612656, 1/1)
- SLC20A2 (solute carrier family 20 member 2): Bilateral striopallidodentate calcinosis (ORPHA:1980, occasional)
- SLC2A1 (solute carrier family 2 member 1): encephalopathy due to GLUT1 deficiency (OMIM:606777, 1/1)
- SPART (spartin): Autosomal recessive spastic paraplegia type 20 (ORPHA:101000, frequent)
- SPG7 (SPG7 matrix AAA peptidase subunit, paraplegin): hereditary spastic paraplegia 7 (OMIM:607259, 32/42)
- SPTBN2 (spectrin beta, non-erythrocytic 2): Spinocerebellar ataxia type 5 (ORPHA:98766, very frequent); Spectrin-associated autosomal recessive cerebellar ataxia (ORPHA:352403, frequent)
- SUPT16H (SPT16 homolog, facilitates chromatin remodeling subunit): 14q11.2 microduplication syndrome (ORPHA:261229, occasional)
- TBC1D2B (TBC1 domain family member 2B): neurodevelopmental disorder with seizures and gingival overgrowth (OMIM:619323, 2/4)
- TNFSF4 (TNF superfamily member 4): Narcolepsy type 1 (ORPHA:2073, occasional)
- TRANK1 (tetratricopeptide repeat and ankyrin repeat containing 1): Kleine-Levin syndrome (ORPHA:33543, occasional)
- VPS13A (vacuolar protein sorting 13 homolog A): Choreoacanthocytosis (ORPHA:2388, occasional)
- VPS13C (vacuolar protein sorting 13 homolog C): autosomal recessive early-onset Parkinson disease 23 (OMIM:616840, 2/2)
- XPR1 (xenotropic and polytropic retrovirus receptor 1): Bilateral striopallidodentate calcinosis (ORPHA:1980, occasional)
- ZNF365 (zinc finger protein 365): Narcolepsy type 1 (ORPHA:2073, occasional)

Further genes annotated to more specific terms (5):
SYNJ1, PIDD1, MAPT, PODXL, DNAJC6
